Organism: Bos taurus
Source: Gene Ontology annotations
Aspect: molecular function
Evidence codes: IBA biological aspect of ancestor; IEA electronic annotation; ISS sequence or structural similarity

Genes annotated directly (1):
- ALDH1A1: enables, IEA; ISS; IBA

Genes annotated directly: enables, IEA (4):
ALDH1A3, ALDH1B1, ALDH3A1, ALDH3B1

GO term: benzaldehyde dehydrogenase (NAD+) activity
Catalysis of the reaction: benzaldehyde + NAD+ + H2O = benzoate + NADH + H+.
Identifier: GO:0018479
Parent terms: is a aldehyde dehydrogenase (NAD+) activity
